Organism: Mus musculus (genes given as human orthologs)
Source: Harmonizome dataset ENCODE Transcription Factor Binding Site Profiles
Set type: transcription factor binding site profile
Association: gene-transcription factor binding site profile associations by binding of transcription factor near transcription start site of gene in cell line
Measurement: transcription factor DNA-binding by ChIP-seq

Genes (1544):
SRSF7 TACO1 MBTD1 RABGAP1L CD47 MAZ SLC7A5 DAXX PDCD2 SLC16A6 SLC6A3 MRPL1 SPAST LGALS3 GFI1B ZNF541 MON1A DNAJC5G RWDD3 RABGEF1 MIR425 HERC1 WIPF1 ILRUN TMX1
BAMBI MTA3 DELE1 CNTN6 GRAP2 SEPTIN4 PPCDC EBNA1BP2 POFUT1 SAMD1 ATP2B4 TIFA QSOX1 GPATCH2L CREB3 ABHD16A PEX11A GMPPB CHD8 SLC38A5 RIPPLY1 ZNF282 STOM GPSM3 SACK1G
PATL1 SLC4A1 SCNM1 TNFRSF14 GNL1 AHNAK CSGALNACT2 HMGXB3 RCHY1 PTPN13 CBL FPR1 SNORD19 FMR1 AKIRIN1 ZNF652 PIGQ ACHE CCL2 POLR1HASP KLF1 C8G PAIP2 THY1 RAB25
AQP3 OR6P1 PICALM AMFR WASHC1 GAL3ST2 POM121 PTPRVP MMP27 CLEC12A PDE6A CABIN1 STX2 TCP11L2 CTSE CDC42EP1 ACER3 XPO7 TFB1M PLEKHA4 ARAP3 ADRM1 PCYOX1L TRIM25 DOCK10
MYH10 RHOG ANKRD12 CAND2 SIAE TMEM131L AHSA2P NOSIP ACSS1 IRF9 RASGRP4 TENT5D ZNF512B CD55 FTH1 SLC5A3 SLC29A1 DIABLO IER3 NUDT19 RHD PILRB SFT2D2 TFEB CCR2
CLEC4D PLEKHG3 GSKIP TSEN15 TMEM120B RGS11 RMDN3 MST1R GRK5 RSPH1 PLEKHO2 PGM2L1 MOB3A CYB5D2 VEGFA P2RY6 PKD2L2 PHLDA3 FCHSD1 LYN FBXL17 AP1M2 TCP11 DVL2 CYB5D1
WDR81 VEGFD B4GALT7 SPI1 E2F1 TSPYL1 ZYX CYP4F2 MAPK6 CTBP1 ZZZ3 RABGGTA WDR44 SERINC3 SNORD69 TSPAN5 MYL12A BRD2 DESI2 GATA1 KLF13 DOK3 CAT TMEM95 NTN3
TWF2 OSBPL2 TBC1D22B MAP3K1 PRDX2 XBP1 LRMDA ICAM4 FADS3 DDOST CCR1 GM2A PHF13 IL9R TAL1 UNC119 TTC12 INKA1 ERO1A SYK TRNP1 RNGTT SP4 KDM2B TMCC2
PHGR1 C19orf38 FGF21 DDX3X UGT1A6 MORN2 CDR2L P2RX7 PPP1R21 CPA3 HMGB2 ABCD1 ZFYVE27 NHLRC4 PLN SGSH DNAJA4 NUCKS1 GGNBP2 TEF APOBEC3B SLC34A3 AHCTF1 MIR24-2 KDM1A
HSPA4L AKNA AIFM1 BMERB1 CUL7 YY1 DUSP12 PDE4DIP ACTL9 MSH6 FBXO43 LIMD2 PXYLP1 RRAGD ANKRD33B ASB17 ZDHHC9 GP5 KLHL22 FBP2 GTF2H5 FBXO11 RNASE6 NCOR1 MICOS10
SPA17 RNASEH2A TCEANC TCF12 ZFP3 OAF TARM1 ADCY6 NRROS FN3K RNF139 IFNGR2 ERMP1 IL3RA SLC6A9 NLRX1 TBC1D24 PNP SLC37A1 HDAC7 AK8 ACOT2 ARHGAP17 PSMF1 RCOR1
ATG2A SH3GL1 FCER1A DHX58 PF4 BCL2L13 ADGRE4P CRYBA4 BID COX6C CD44 ZNF740 CD164L2 PCK2 TLR6 DENND1C PITHD1 RGS14 PLEKHA6 GP9 LRRN4 LGALS1 EPOR CIMAP1C AGFG2
DMAP1 TAB3 TARS1 FBXO40 LRIG2 CMAS CENPA SCARB1 CAMKV OR6K2 SCRT1 LGALS7 PACC1 S100Z SHANK3 DKKL1 PROKR1 SMPD1 SPINK4 SIPA1 PFKM TOMM6 L1CAM ISCA1 FANCE
MMP28 MYLIP CPNE7 CAPRIN1 CYP17A1 SIKE1 PSMB11 MBOAT1 SIGLEC5 GSTM5 PRAM1 ATG101 TSPO2 MBD6 MAP1LC3B BCAT2 GLTPD2 ZNF280D PDC LRRC75A GP1BA MAN2B1 BLVRB ASIC4 PPP1R15A
XAF1 CFAP57 SFXN3 MRPL53 SELPLG H1-8 TRAFD1 ARHGDIG FAM234B NCAM2 GATC ARRB2 SERAC1 CPT1A NDUFAF7 OCRL SMIM3 STAG1 KCTD20 ROM1 MLLT3 TRIM58 RAB19 A3GALT2 STX1A
SART1 RASL11B PTPRS SFMBT1 DSCR8 ADAM22 CBLIF MCPH1 GRK6 PDPK1 CLNS1A ADAM21 BLOC1S5 RAMP1 HSD17B8 CD3G CAPZA2 PPIF IBA57 TBC1D5 CREBRF BORCS7 IL1R2 CBFA2T3 SIK1
CLCA2 SLC16A14 ARHGEF40 FAM169A KRTAP22-2 DNAAF10 PRKAB1 STAU1 PANK2 CYSLTR1 CLEC4E DEF6 SLC43A1 NCKIPSD KIF3B TNFRSF12A INMT NINL LIPA MIER3 ADAMTS10 ZFP69 NOMO1 CCDC9B MZT1
CUEDC1 GNAI2 PLA2G3 CMTM5 VAMP8 CYB5R3 NAB1 ROGDI PLEKHG5 AIRN ARPC2 RASD1 KAT6B FNIP1 MSH5 CCAR2 UBLCP1 ZCCHC12 CUTA TANGO2 NRGN ATP6V0C CHCT1 SLC30A2 PLVAP
SNAI1 GSE1 MRPS34 ABCC5 TRIM16 MSL1 MADD IL13 ATP8A1 MIR200C PRDM10 FXN STN1 MLANA PRRC1 DUSP1 MAPK14 WIZ PYCR2 PPAT NRM STAG2 NUTF2 BPNT2 PPP1R13B
STK32A NLGN3 NHERF1 TDRD9 APEH SLC38A12 TINAGL1 SLC46A1 MLIP DEPDC1B TMEM164 LRRC1 GNA15 SRR YPEL5 GNG13 MAN2A1 LAPTM5 GNL3L EPB42 MIR27A ABCB6 RAB26 DDX47 GBA2
PEAR1 ZNF275 ZFP36L2 TESMIN EHF GDPGP1 CA12 RAP2C MEF2A WDR93 SLC43A2 WIPI1 TBL1X FGR CD3D XPO5 STKLD1 TPRG1L NDEL1 C1orf52 RGCC CA1 PCNX2 MGAT1 GYPA
NEURL3 COMT FLOT1 SPDYA TEAD2 TESPA1 MIR23A ACOD1 SUCLA2 PSKH1 CPA2 ATP6V1G2 HMG20B DNAJC13 KCNK5 FASTKD4 PPARD E4F1 PFN3 ZPR1 DERL1 VANGL2 NKAPL LONP1 CCR3
TLCD5 PGLYRP2 ADAM30 TREML1 LCP2 DCAF7 DUSP3 CLK4 RRAD INAFM1 MLLT1 DMWD SLC30A10 PI16 CHMP5 LAMTOR4 SIMC1 CASP3 PTGS1 CSF2RBP1 DDX3Y NUP160 ITPR3 SLC22A23 ARHGAP30
PPY SOFU1 RASSF3 C1S TNF XRN2 YBX3 AQP8 CD200R1L HSPB9 MSI2 PKLR HAPLN3 ENPP5 ZFP62 SELENOI SMAD3 CENATAC PROSER2 CBS CNDP2 LEPROT FCGR1A CST7 ATP6V0E1
ATRX PRIMPOL DDAH2 HFE PNPO KLHL15 LMO2 UBE2L6 SEC14L2 LPIN2 ELN FBXW4 CELA1 PPFIA3 SEC11C UBA7 MED7 C11orf68 CLRN3 GFOD1 LDLRAD1 FOXN2 TXNRD2 MRPS18B STXBP1
PDE6B KIF21B HEMGN TNFSF9 TRAF5 ABCA3 PTK2B FIS1 HHEX PGK1 MYCT1 SMS MUM1 PPP2R2A NUCB1 STX11 TRIM39 CKS2 SREBF1 ARMC8 ARHGAP12 STC2 RBP2 TMEM202 ORMDL3
SLC2A3 STAT5B LRRC39 IL1B RING1 LGMN ACAT2 SGCA NOL4L CLTC TLN1 LY6G5B HDC PSMB8 NEAT1 MIRLET7E ARID1B UBE2O UTP18 RASGRP2 VPS37B ADD3 DNAJB11 LCT NAGA
SLC22A3 CSF2 PHLDB1 CPEB3 PIGU SKIL ITGA5 NAIP HYLS1 DOK2 PARL CIAO2A IL40 CMTM6 ZNF655 PTBP3 IRGQ ZNF217 FEZ2 STAR BANP LTB CPA1 CDC42EP3 HBG2
TUT4 TTLL12 RASA3 VMO1 UNKL PIGV RARA WAPL AGR2 CBY1 DISP2 MGST2 GFPT1 UTP15 SPN SH3GLB1 CEP55 ITM2A DDIT3 CAPN1 GTPBP2 ENO2 FLI1 PLAGL2 ATP7B
NUPR1 PAK6 EIF4ENIF1 GNAI3 MDC1 RAB5A RPP25 ASAP1 PRR15L NEURL1B PPT2 ATAT1 CEP43 DAAM1 L2HGDH PKD1L2 LBR FBXO16 TSPYL3 SRSF5 ORAI3 TAPBP PNN DBN1 SLC52A3
SLC18A2 NXF1 SRSF3 TEDC2 LGALS3BP COX6A2 TREML2 FBXO3 SCAF8 PRELID2 AP1AR PLCL2 METTL3 SMAGP PRSS50 CCS ADD1 ADAMTS3 EIF4EBP1 RABEP2 LYPLA2 MAP3K14 IRF2BPL RBM48 KDM6B
RASGEF1C AIF1 MOAP1 SGIP1 DOCK7 LEFTY1 RGL2 SOAT2 HMGA1 UROD SCYL2 SLFN5 PARP16 ANGPTL4 CCDC87 SRPK1 DCTN6 PTMA CSF2RB OR4E2 SLC35C1 ABCC4 EAF1 ATP6V0A1 MED11
ENPP4 PADI3 ST3GAL2 GRK2 JAK1 HYAL3 NR5A2 RASAL1 WBP2 ATG2B FETUB KIF23 GOLGA7B PAICS SMAP1 RSU1 TLNRD1 DSTN ARHGEF1 CLIC1 TMEM144 YPEL2 DHDH TRIM56 BMPR1A
DBX2 PANK4 DMAC2L ARTN ANKRA2 PTGR3 GRM6 INO80C ANKRD36 TMEM232 DDX11 MVB12B CCNE2 COMTD1 TLCD4 LCLAT1 PTDSS2 ATL2 GYPC RNF128 PAQR7 DRAP1 PLPP1 NEK9 SLC12A6
BTNL10P STEAP3 TMOD3 SGF29 TMC8 MAP3K20 SAMD14 PPP1R8 EXOC7 MBNL2 ICAM5 WDR13 LTB4R MOCS1 PDSS2 PIK3R6 CCND3 CENPH LAMC1 ABCB4 CCDC71 OPRD1 EFCAB8 CXorf65 ICAM2
DNAJB3P POLH C9orf40 PKD1L3 IL17RA MYCBP2 BTBD8 PSME3 PPP2R1B GRAMD4 USP2 NAA38 RNASEL NXPE2 ZFP1 SAMSN1 JPT2 ATP2C1 CTPS2 ECT2 C12orf71 ZNF341 INPP5F GPR174 TERC
PRKCE BAG1 MFSD2B C6orf47 RAC2 NFYA IBTK ERGIC1 FTL LTBP1 COX6A1 ERMAP ZBTB18 CERS2 GMEB1 TEKT3 TRUB1 POU2F1 VCL PHKA2 AIFM2 ARRB1 UPP1 ZBTB42 NXN
CAP2 PIP4K2A NAALADL1 BLTP2 BCLAF1 NFE2 NMT2 CALM2 HIC1 ALPK3 ZBTB5 MARK2 TMC6 CNR2 PIWIL4 NHERF4 B4GALNT2 HAVCR2 UBE2W CNOT6L FGFRL1 TEX19 C1orf162 HIGD1A NIPAL2
SLC40A1 TICAM1 NFE2L2 NFKBIE DOCK11 ANXA2 RECQL XKRX TGIF1 BHLHE40 ECI2 AFF4 HADH ASS1 BAZ2B CD180 MFSD6 CALR NXT2 DNTT MS4A2 FAM241A C14orf119 CD53 TASL
PRRG2 NOX1 LRRC8D UHMK1 PRRC2A ALG9 IFRD2 PDE4A MMP17 COMMD7 RMC1 BICRAL ARL6IP1 LEMD2 TNKS GIP CRISP1 ZC3H13 SEPTIN1 IGFBP4 ATF3 FAM156A MAP2K4 CPEB2 VTI1B
DENND4A CARMIL3 GADD45A MOB3C IGFBP6 EMP3 ZNF106 SLC35E2A SLC37A3 SMYD1 SCD5 SH3BGRL3 ACP5 UNC13D DAPP1 ABCG4 ITGB7 SDE2 ACKR1 USP9X MACIR SMTNL1 RARS1 CD248 RIPOR1
CD226 PILRA S100A4 GMFB ZNF205 MMD PPP1R37 SLC26A11 SLC22A8 NT5DC3 MARCHF5 HDAC5 IDNK SIK3 ART4 HBE1 LNPEP ANKRD61 NFAM1 SPACA3 FBXW7 AFF1 ENTREP3 ABCA2 NOS3
ZBTB9 ITPK1 SLC35A3 LYSMD1 PTPA PWWP2B TSPAN8 MYORG TMEM278 MIR22HG FAAH MRPL52 C11orf42 RNPS1 ACOT7 PLIN3 REXO2 PES1 PAPOLG CCDC186 GNAT2 REC8 KBTBD8 JAK2 GNA12
STXBP3 RAD23A SUCNR1 VAPA GFAP IRGM UQCRQ PLSCR2 KMT2A SESN2 AQP9 PITPNC1 UGCG ZFP28 MRPL23 PDK1 PLXNB3 TBCCD1 TNFAIP3 CRK GOLT1B CITED4 FUT7 IGLL1 PIK3CB
THAP6 NDUFAF3 DCAF11 SELENBP1 CELA3B NSMAF P2RX1 VAV1 RNF41 DOCK8 ALG11 SELL ZBTB12 BSG AMMECR1 SPTB BLOC1S2 ATP2A3 GPX1 WNK4 CD38 BCAP31 PRR3 RHAG TMEM86B
RELA HECTD3 F2 TMEM217 SUSD6 MIR141 RGP1 CFP ANKRD55 ITGB3 G6PC3 PTPRE GLYATL3 PSMB9 KCNE3 C1orf21 MED14 PPP1R10 NPRL3 SS18L2 PRDX3 PGAP6 HIVEP1 MEA1 DHX16
MAPK9 KLRA1P CCDC63 UBA52 ENTREP1 RAB4A PPM1A SMCO2 KNSTRN ORC2 NAB2 RIIAD1 SNX9 EIF5B ACIN1 FAM227A EHD3 MPPE1 HMBS GLRX5 CD151 TRIM5 RGS18 KCTD11 TSPAN32
RFTN1 ARSG EMC9 CLCA4 SMG6 RAP2B ERV3-1 ZNF395 SLC16A10 PLET1 NSMCE4A BTC GIPC3 OSM DYRK3 RASSF1 PDIA2 PTPRCAP WRN ANO10 HECA PNO1 GCLM PALB2 B3GALT4
JOSD1 GDF9 ERF FUCA1 USP15 OARD1 TFR2 USP33 CCRL2 KAT2A PIP5K1B KAT6A TNRC6C GRM4 RREB1 PARP1 APPL2 TATDN2 C1GALT1 GPR83 TBX4 FGF1 OR2H2 NKIRAS2 OAS3
KIAA1549L NTN4 MAFA TRPV2 SPART LST1 NRAP IZUMO4 DNAJA3 EIF2AK1 ARHGEF33 CLEC6A ATE1 PDGFB SEPTIN8 MICALL2 ST3GAL4 ADGRE5 SLC12A4 IDUA C1orf116 CEP70 YPEL4 UBE2I USB1
ACAP1 SLC39A11 CPOX UTRN AHCYL1 TAP2 CIB1 EPB41 NME3 RAB11A VARS1 ZNF207 PLGRKT DBP MILR1 HYCC1 CLEC10A METTL6 PTPN7 VILL MANBAL KLHL6 LALBA TOM1L1 ARHGDIB
OGFRL1 IL4 MBD2 HID1 DHRS7 PLEKHS1 EHBP1L1 EPHX2 CS RFFL NAV1 STK40 PDCD4 AKAP8L MIR98 DNAAF11 KLHDC3 IL31RA TFE3 HSP90AB1 MRGPRE NDUFA9 PPP4R3A IL5RA PARVB
MIR222 TMEM14C AFTPH LRRC2 PEX1 EML3 ISG20 KANSL1L RBM5 LPCAT2 ZNF346 MGAT4B ABCC6 TMEM88 TCP11L1 STAM HMBOX1 MBTPS2 NIN RYBP TRIAP1 NDUFA1 TBC1D15 EVI5 FRRS1
TEC SLFN14 SLC25A21 COQ5 MPZL2 PEX6 CISH CAMSAP2 ARHGAP33 EZR POLR1H SLC26A1 SNAI2 NAA80 STIM1 PARS2 RCSD1 KCNQ1 SNUPN SEC14L1 KLF10 LGALS9 MSMB NEDD4 NTMT1
SDSL TAGLN2 NXPE4 RBBP7 ZNF319 RESF1 TFG MAP4K3 VIM VEGFB PKHD1L1 CUL9 TBL3 TBL1XR1 MIR99B SRBD1 FFAR1 GRIA4 KEL SLC17A5 ZDHHC14 AKAP7 AMZ2 PPP1R18 KLHDC8B
F2R SGCG RSAD1 ACOT6 SLC17A4 ACYP1 UQCC4 FGF2 HCFC1 TNIP3 SMIM13 B9D2 RAB5B TNIK SMAP2 PBX2 INTS9 SIN3A CFAP263 FAM234A BLTP3A HNRNPLL ITM2B LY6G6F SH2B3
RCN1 UBE2F FERMT3 LIX1 CHD1 TBC1D25 MTMR6 ESD GAS2L1 SPRYD4 ITGB2 TRERF1 BCL2L15 ZBTB14 DNAJC10 SPIRE2 ARHGAP45 SOWAHA NWD1 PPM1K INTS6L BTG2 ITGA2B AGO1 DSC2
SURF4 TNFAIP2 FADD NFKBIL1 ADGRF3 CYP4X1 MEGF9 SMIM1 MBNL1 LGR5 GOT1L1 TRIM10 MIR30A DGKQ MSN B3GALT2 HOXC6 CCDC120 ARL14EP ARHGAP4 PRG3 NAT9 CLCA1 DHX57 MIR221
TMT1A TCF23 SPMAP2 NDST2 ZMYM3 NAAA SNCA LAD1 MUC13 PHETA2 SH3KBP1 SLC7A11 TMEM150B MIR125A DCAF1 SND1 B3GNT3 SLC37A2 PACSIN1 DUS3L CSK RAB5IF STOML3 SPNS3 LYSET
SAPCD1 USP18 ZBTB37 ZNF385A LYL1 TMOD1 GEMIN8 PINX1 BORA AGPAT5 CIC DCTN5 PPOX SSBP2 JPH4 CREBZF MTFR1L ABCF2 ZZEF1 CDC42EP4 TBXT CATSPERD SPTA1 SLC22A4 PHYHD1
GLO1 SPON2 MIR219A1 MIR191 C5orf63 PPP2R5B S1PR1 REM2 VSIR SLC25A42 PLA2G4C FLT3LG SSX2IP CRLF3 TUBB TENT5A MKLN1 PFN2 ZSCAN10 IL6 REPS2 PER1 CEP350 MRPS6 AFF3
PPP1R36 EME2 C6orf141 SLC30A9 APOC3 HLA-DMA ASB1 NME4 SMAD5 C3AR1 PLXNC1 SENP1 C11orf91 PRDX1 DEGS1 SLC25A51 ZFAND3 SPATA25 SPTY2D1

Gene list: EP300_MEL cell line_mm9_1
